Pulmonary valve stenosis
Homo sapiens, Enrichr library Rare Diseases AutoRIF ARCHS4 Predictions

Set type: genes associated with a disease
Resource: https://amp.pharm.mssm.edu/geneshot/

Genes (200):
ORM1, PC, HPR, C4BPA, MAPKAPK2, FURIN, BLTP2, ADH1A, ITIH3, AFM, SDF4, APOA5, ANAPC2, KNG1, APOC4-APOC2, C8A, TDO2, SLC25A47, SURF4, AKR1C4, TMBIM1, GLUD1, NUCB1, ZSWIM8, COL18A1,
APOH, PLEKHM2, MYH9, SEC16B, MBL2, HAO1, APOC1, SLC38A3, CMTR1, F13B, PLG, C1S, KIF1C, SEC16A, SLC2A2, CFHR2, UGT2B7, SLC22A1, ATXN7L3, ZC3H7B, CLPTM1, GANAB, CFHR3, NOMO1, CFB,
GLYCTK, UPF1, IGF2R, ACSM5, NAGLU, SLC4A2, BAAT, SPTBN1, SERPINA4, C1RL, CYP2C8, ADH6, OTC, KDM5C, AOX1, FTCD, UBR4, CYP2D6, MFN2, HP, FGL1, EPHX1, MAT1A, TLN1, CFHR4,
SERPINA1, CFH, LAMP1, HDLBP, FGB, SLCO1B1, RAB35, PROC, ZDHHC5, HPX, LASP1, SLC12A4, ACIN1, MOGS, ADIPOR2, TMEM127, NOMO2, EIF4G1, C8B, SH3PXD2A, CPB2, MGAT4B, SERPINF2, F2, NDST1,
ANO6, CHPF2, TBC1D9B, TBC1D2B, NOP9, ANKRD52, PNPLA6, P4HB, ABCG8, PXDC1, PPP6R2, PLXND1, SLC38A10, F9, CLUH, ARHGEF10L, DNM2, PAH, DPYS, MST1, C3P1, SAA4, TRIP12, SBF1, HGFAC,
UGT2B4, GJB1, AKT1, C9, GYS2, INHBC, CYP2C9, ALDH4A1, ERF, F7, SUPT6H, NR1I2, ANGPTL3, TMEM63B, MYO9B, SLC39A14, SERPINC1, UGT1A4, OGFR, LRP5, UROC1, F11, RP5-966M1.6, AGXT, PHRF1,
GAK, TGOLN2, ARHGEF11, CDC42BPB, FGA, ASGR2, WDR1, MTND4P20, ALB, C4A, MINK1, LRP1, ARHGEF2, ORM2, H6PD, ITIH1, NFE2L1, CYP4A11, SLC22A7, ARG1, NPLOC4, VTN, KHNYN, ITIH4, SEC61A1,
POR, RRBP1, TJP2, HPD, CERS2, C6, ISY1-RAB43, TAOK2, LAMB2, UGT2B10, SMG5, CFHR5, INF2, HGD, ATRN, SCAF1, MGAT1, SEPTIN9, HSD17B6, CYP2E1, HTT, DLST, SLC39A7, AMBP, TPCN1
